# Algoneurodystrophy

Organism: Homo sapiens
Source: Harmonizome dataset DISEASES Text-mining Gene-Disease Association Evidence Scores 2025
Set type: disease
Association: gene-disease associations from automated text-mining of biomedical literature
Measurement: association by text-mining

Genes (7):
- LCAT (lecithin-cholesterol acyltransferase)
- ATXN2L (ataxin 2 like)
- TOR1B (torsin family 1 member B)
- GLG1 (golgi glycoprotein 1)
- TAC1 (tachykinin precursor 1)
- FAM107B (family with sequence similarity 107 member B)
- HDAC7 (histone deacetylase 7)
